Organism: Homo sapiens
Source: HGNC gene groups

Members (36):
- CYP2A13
- CYP2A6
- CYP2A7
- CYP2A7P1
- CYP2AB1P
- CYP2AC1P
- CYP2B6
- CYP2B7P
- CYP2C115P
- CYP2C18
- CYP2C19
- CYP2C23P
- CYP2C56P
- CYP2C58P
- CYP2C59P
- CYP2C60P
- CYP2C61P
- CYP2C63P
- CYP2C64P
- CYP2C8
- CYP2C9
- CYP2D6
- CYP2D7
- CYP2D8P (ccytochrome P450 family 2 subfamily D member 8, pseudogene)
- CYP2E1
- CYP2F1
- CYP2F2P
- CYP2G1P
- CYP2G2P
- CYP2J2
- CYP2R1
- CYP2S1
- CYP2T1P
- CYP2T3P
- CYP2U1
- CYP2W1

Gene group: Cytochrome P450 family 2 (CYP2)
Identifier: HGNC group 1001
Parent terms: subgroup of Cytochrome P450s (CYP)
